Experiment (factor, cell type, genome): NRF1 SKNSH HG19
Species: Homo sapiens
Database: ChEA3, ENCODE ChIP-seq library
Content: genes bound by the factor in one ENCODE ChIP-seq experiment

Putative targets (1829):
CCDC127, LRRC20, SPRY4, TMEM198, SEPTIN11, CCDC47, TRIM28, TSPAN5, AIP, CLIP3, GBF1, ZNF709, COPS5, ADPGK, QSOX2, SAMD1, BNIP3, LRWD1, CTSD, CACNA2D1, ZNF574, DOK1, LINC01530, MAPT, EHD1,
ZNF615, ERI1, FLYWCH2, CLTA, GNB4, DMXL2, GSS, LIG1, LRRC8C-DT, DCAF12, TEX10, VMA21, BOP1, ETFA, BRCC3, NUP107, GMEB2, ZNF624, DDHD1, PCDH9, DGKG, LDLRAP1, DCTN6, RAD51AP1, LSM11,
RPUSD4, NUSAP1, CRLS1, PHF6, CDK10, ARHGAP44, GDF1, ADAP1, ARHGEF18, MSL3B, ZNF542P, POFUT1, MEF2A, ZYG11B, COP1, LPCAT3, CDK1, CFDP1, EPHX1, TUBB2A, FOXO1, SYAP1, GTF2F1, ETFRF1, SPATA4,
BTG3, RPS29, MAPK7, SCML2, LRBA, DHX8, ATF6B, GEMIN2, CDC6, FAM3A, ABHD5, CNST, APLF, EEF1G, SLC6A15, TRIB2, SS18L2, FAM27E5, MCPH1, ZNF324B, MED18, CNPY4, GLUD1, NDUFAF4, TMEM108,
DNAJC17, ARMC2, GMNN, ANAPC11, IMPA1, LSM14B, RPS4X, DUSP14, PAQR3, PFDN1, PACSIN1, TP53BP2, ZNF552, RNU11, STX1A, COX7C, ZSCAN32, BRAP, ARF1, APLP1, LIMA1, EGR4, LINS1, PHF14, KLLN,
IRF5, KARS1, NDUFAB1, SAMD8, TOLLIP, ZNF677, DHRS13, TMEM217, ANKRD10, DUSP18, TXNL1, P3H1, FAM120C, RNF130, LYST, SBDS, CASZ1, PRELID3B, MATCAP2, TSPAN12, MKRN2, RBM17, POC1A, CLIP2, SNRPA1,
COX6A1, ZNF449, CYP2U1, SLC25A24, ZNF518B, TMEM60, SAFB, ZNF706, CPEB3, SLC25A39, RTN3, SCAMP3, SNRPB2, GABPA, MAVS, RER1, POM121, MRM1, KLF5, BCDIN3D, TUBG1, AURKA, SSNA1, MOGS, CDV3,
IFT80, RNF187, GPAA1, UGGT2, SPTLC1, RAB8A, NAT10, DAAM1, ZNF251, EIF3E, POLE4, SNX13, ZNF302, CDKAL1, BRI3BP, PABIR3, UBXN4, CAND2, GPN2, MARCHF5, PELI1, EEF1DP3, MED11, CTBP1, BLOC1S2,
LACTB2, PMS2P3, VPS13A, PRDX3, NHP2, BBS2, ALKBH5, MT1A, PRR14L, NFYA, VWA1, PLCE1, MTSS2, AMIGO1, MRPS6, ZNF512B, PSMA3-AS1, CCDC34, CEP126, TCF7L2, CEP57L1, NSUN2, PI4K2B, FN3K, GAA,
ANAPC2, ACTN4, LCMT2, NBEA, HSF1, MRPL43, APRT, MS4A13, IL17RD, ETFDH, LINC00467, NFAT5, PITPNA, UBE2D1, PRP4K, INTS11, KCNK5, FKBP1A-SDCBP2, LHX2, COG6, EXOSC2, PARP2, OLA1, TIGD3, ZNF14,
PSAT1, CCNA2, UQCR11, STAT2, RSL24D1, TRIM37, UNKL, PALS2, GOLPH3, ADAM10, GRK5, PPP2R2A, LRRC8C, RRP7A, TAF4B, GGPS1, SLC6A6, NPM1, KCTD2, PPP5C, TRPM7, RNF32, ABCB9, PPP4R2, APBB1,
ZNF174, DDX27, KLHL9, SPSB1, CFAP36, FMN2, FAM161B, INTS5, CYB5A, THOC7, CR1L, SNHG5, RPUSD3, ISCU, MRPL20, NUDT16L1, SFMBT1, SGTA, MIR1908, DDX25, RSBN1, GFPT1, FBXW11, TIAL1, AKAP17A,
RBSN, FAM111A, LGALS3, THAP7-AS1, BBS12, GTSE1, EXOSC9, NTPCR, TCEANC, CBY1, PSTPIP2, SOCS4, PLPPR1, RGL1, HPS6, PDCD5, REST, USP12, GK5, CDK4, CHEK2P2, DNAJC8, ST6GALNAC3, DCLRE1B, ITPRID2,
L3MBTL4, CPLANE2, KDM3A, PTGR2, CC2D1A, SNX2, PAM16, PLEKHM2, PABIR2, POLD1, FEZ1, MCRS1, PLEKHA6, CCSER2, CSAD, ZNF766, ZNF800, WDR44, PBRM1, GXYLT1, NPTX2, B9D2, ARMC3, TOMM20L, DDX41,
THNSL1, LSM1, TMEM106C, ESCO1, LRRC61, NDUFA3, CCS, IRF1, GUF1, FBXO7, COPB1, ZNF583, ATRN, CDK5R1, PARK7, RPS6KB1, ETNK1, TFDP1, KRABD4, GPD1L, SLIT1, CENPF, DHRS11, S100A13, PDZD11,
RNFT2, PARS2, PRKAR2A, FSD1L, TMX4, FAM234B, ELOB, DGCR6, RPIA, MIR3180-4, ZNF28, IQSEC2, MIR3610, ZMIZ2, UNK, ARRB1, WASF3, SMARCD3, ICA1L, ETV3, FHIP1B, TBC1D24, RELT, SYF2, TMX3,
ZP3, DENND5A, PEX16, EP400P1, ZNF808, GRPEL2, KATNA1, PRDX4, MAP2K4, FHIP1A, MORC3, MRPL30, SLC67A2, VPS28, ARAP3, BOLA1, CDK2AP2, MTHFSD, MED25, MRPL22, AMACR, PGAM5, NBPF1, GNB1, NDUFB4,
RNF8, GSEC, ACBD6, PARD3, CAB39, KPNA5, SLC16A1, TRAPPC2B, TPX2, TRIT1, UBA52, IAH1, ELOVL2, SERTAD1, UQCR10, SH3GL3, TAX1BP3, TAF7, RABGAP1L, PLD3, PIP5K1A, RFXAP, LINC00235, B3GNT9, SSR4,
NCKIPSD, TMEM72-AS1, ATPAF2, LIN37, SLC7A5, PAQR8, COG2, TRAP1, KCTD19, ZNF329, TDP1, COIL, ZNF420, ZNF765, NFX1, FAM66B, FAM185A, AP2A2, FARSB, METTL22, RPL19, ANKLE1, TGDS, IFT172, TRIM68,
SRFBP1, MRPL44, STRAP, RNF40, FBXO25, CNTLN, OS9, POLH, FZR1, CDAN1, CRK, RAB6C, EXT2, ZNF764, PLEKHA1, ZC3H7A, ZSWIM7, PLEKHF2, SLC5A3, ATP6V1C1, MYL12A, XPO5, ENO1-AS1, CBX2, NRG2,
SELENOW, MMP2, VPS13C, HAX1, PCSK1N, RHPN1, OXA1L, RUBCN, STRN4, NT5C3B, MYO1B, DENND1A, LIPT2, MAGEA12, PPIF, CALY, COL4A1, GDPD1, AIG1, UTP11, EIF2A, RBBP9, ATAD5, XPNPEP1, PPDPF,
AASDHPPT, DDIT3, TM2D2, ELOVL5, EXOSC10, BTBD3, JPT2, MBD3, ZNF514, ZNF787, GTF2IRD1, FAM53A, NAE1, PI4K2A, MRPL32, ZC2HC1C, CETN2, KIFC2, USP51, DTNA, PDXK, OBI1, ZKSCAN2, NADSYN1, ACAD10,
ITFG2, KIAA0513, RPS5, ZFYVE28, YWHAH, TRIM33, DTYMK, OTUD3, NAA80, TCOF1, ASNSD1, OXNAD1, SNHG3, CRYBB2P1, GON4L, RDM1, ENTPD3-AS1, PRPF8, DOHH, PRRG1, HARS2, CYB561D2, R3HDM4, AMDHD1, MIR3180-5,
BEND6, RPL37A, CNKSR3, CCDC97, AP2M1, PIGV, LAGE3, GATAD2A, CAB39L, D2HGDH, SC5D, MBD2, DYNC2I1, SLC46A1, ZNF337, MIEF1, CEP19, ESF1, SCP2, PTGR1, MYCBP2, RFESD, MAST3, RIDA, PCGF3,
MKNK1, PALS1, KAT2A, FZD3, E2F6, RNF34, MAPKAPK3, RIOK2, CHIC1, DIDO1, CHCHD5, GPR180, RNF212, KRR1, SIRAL1, TMF1, ENO2, RELL2, CCT3, ADCY6, AMZ2P1, TMED4, PPP3CC, RAB14, PCIF1,
DOCK4, LNPK, CDC42BPG, UNC93B1, DCUN1D1, USP5, NCAPD3, RPLP1, ARRB2, LYPD5, ACSL4, NAA38, L3MBTL1, TMX1, DUSP11, FBXO46, ETV5, SLC25A5-AS1, ORMDL1, SUV39H1, UBXN2B, RBM14, MAP6D1, ALG14, BCAS2,
TWSG1, RPRD1B, SCAP, FASTKD2, TSPAN14, SUPT20H, CDK11A, VPS4B, ZNF334, IFT70A, UBE2K, ZNF846, NCOR1, PHB2, ATP9B, ERRFI1, PRMT2, TIMELESS, CSAG1, RANBP3, KCNG1, TMEM179, DECR2, SCML1, PILRB,
PARP3, GPSM1, CERS1, EEF2, DYM, DKC1, L3MBTL3, SLC66A2, SNURF, GCAT, CLGN, TSEN34, SQLE, GLRX3, PLS1, UROS, TMEM115, BCL7A, UCP2, NDUFB8, PHETA1, RPL14, CSTF1, PIKFYVE, TBK1,
ACP1, ZBED8L, NOL7, ZNF445, REXO2, NOM1, LEMD2, TASOR2, SAE1, NPEPPS, LRRC24, LIG3, HBQ1, MICU2, CISH, CTNNA2, MITD1, TUBGCP2, LIN9, MOB1A, ATP6V1B2, ATM, U2AF1, CASKIN1, GET1,
ZBTB4, FGF22, CHAC2, RPL8, MEA1, ERCC6, CCDC191, KCTD13, VGLL4, TJP1, FRMD8, SEC22A, MECR, HELQ, OSBP, MYH7B, RNF24, OGT, SDC2, ABCD2, ENTPD6, KIF4A, CANT1, ZNF554, ZBTB17,
PTPN23, TMEM185A, ZNF248, ZNF747, RNF170, GSTK1, DICER1, CHAF1B, FIBP, POLR2F, HSPG2, MOK, FAM47E, ANKRA2, YIPF2, AIMP2, GTPBP8, MIR1538, YTHDC1, RPS10, UQCRB, DDX52, TRIM32, RABGGTA, SEC61A1,
PELP1, ITCH, CLCN2, MFAP1, IFT54, PAICS, MEAF6, PHB1, ANKZF1, SCMH1, BEX1, YDJC, INSIG1, GPATCH8, BYSL, TMEM101, CEP43, GPR3, SBF1, STAMBPL1, MAML2, IFT81, TMEM184B, SYP, MCAT,
SNAPC1, LRP11, PGS1, ZNF528, CKLF-CMTM1, THOP1, C1QBP, GOLGA4, BSN, CCDC136, EML4, RAD52, BCKDK, RRM2B, SRCIN1, SLC25A36, PRMT9, CHCHD3, MIPOL1, IPO9, NAPB, GTF2A1, ZBTB49, SERP1, ZNF540,
AP1S1, ACOT13, HLCS, RNF19A, SF3A2, TRIM46, ADAT3, ZNF146, GUSBP1, PCMTD1, SLC35D2, RAF1, EXOC8, POLI, COX5B, SRSF1, GTF3C1, PPM1F, POMT1, RBL2, USP45, PRAF2, CSK, PUM1, MED4,
KASH5, SEPTIN2, C2CD3, PPM1K, ZNF585A, WRNIP1, PTPN18, ANP32E, DYNLL1, ZNF813, HSDL1, POFUT2, TPT1, TSEN2, RBAK, RAB10, DNAI1, MAP7D2, NDN, HRH3, ALG12, RTCA, RACGAP1, ENDOG, TRAF3IP2-AS1,
CHST3, ZMYM3, ZNF286A, EID2B, SPG7, SLC10A3, YBX2, PUDP, SYNGR1, TMEM14C, PRRC2C, DRC5, QTGAL, LRRC58, UTP20, ALDH1A3, PCCB, SLC25A33, PEX3, PTPA, SH2B1, UEVLD, PGD, KBTBD2, TMEM39A,
DDX39A, THAP11, CTNS, MTX2, GAK, DEK, NBPF3, SOCS3, GLIPR2, PTPRS, SAXO6, IKBIP, CDKL3, GALNT13, CBX6, ZNF74, BSN-DT, SGSM1, SAMM50, SNX14, SMC6, RELA, NUDT12, KDM1B, RPS19BP1,
TBCB, PRXL2B, SRSF10, PCMTD2, ATXN7L3B, ALAD, ZNG1E, FANCB, ZNF18, WDR1, ACSL1, SNX4, DNM1, RABIF, NFXL1, ADGRV1, CSNK1A1, NDUFB7, UBE3A, LRRC45, ARMC8, DCLK2, ZNF25, EML5, GATD1,
ZNF215, TBL2, FXR2, EIF3D, OTUD4, NCBP2, CABIN1, NCOA4, FAM171A2, TYMS, EWSR1, MCM2, JMY, DCXR, HSPA9, MECP2, MTFMT, ZNF527, ZNF519, RPS6KB2, ZNG1C, HERC2P2, UPF1, DIAPH2, CLIC4,
TMCC3, ERGIC3, LINC00221, METAP1D, EIF4E2, ABCC5, OGA, CAPN7, XPOT, FARP2, ZNF638, OXR1, PIM3, WIPI2, SLAIN2, MALT1, TMEM52, EPAS1, SRPK1, ZNF835, UBE2V2, HMX1, FITM2, ZNF468, TSLIG3C,
BRD3, HDAC3, CBR4, TSPAN17, POP4, TDP2, HNRNPF, GARIN5A, NUDCD2, SCN3B, DPY19L4, SLTM, TMPPE, SLC35A4, AKAP8, POLR2A, PHF20, ANKRD26, KIF27, SCN9A, ANKH, SLX4, ZNF271P, PDXP, KTN1-AS1,
PTPN3, MRPS12, CBX8, EMG1, COMMD3-BMI1, RMRP, MFAP3L, SRD5A1, DYNC1LI2, BFAR, TRAF3, PALB2, BMAL2, SNPH, DSN1, POLR2J3, FANCL, DYNC1H1, KIF2C, CCNJL, GRK3, CD59, UBE3D, AGAP1, RPP38,
ZNF701, ICMT, FAM199X, NECAB3, AFAP1, ACAP2, ACAT2, LYPLA1, KAT7, RNF7, POFUT4, MVD, HMGCR, DNAJB2, CD99P1, LIN7B, FBXO22, SAFB2, RABL2A, MRI1, KDELR2, AFF1, SCARB2, ZNF83, KBTBD11,
MRPS18C, EDEM2, DPF2, CKS1B, PSMA4, SEC23IP, DUSP22, XRCC5, MYO9A, ROCK1, ZNF793, ATF7IP, SMYD4, RAD50, POLR1C, NPLOC4, GYG1, UBE2V1, MTSS1, GBA1, RASSF4, CCAR1, SNRK, RPA2, UBLCP1,
COPG1, TIRAP, ZNF461, KXD1, BLMH, RBM38, PSMA6, TSLIG3A, HYOU1, RPAP3, ITGB1BP1, CENATAC, FCHSD2, RNPS1, SIRT7, RFPL2, EID3, HACD3, MARVELD3, LRRC46, CADPS2, CCDC102B, CMC4, NDUFA5, GEN1,
GTPBP10, ZNF611, HSDL2, PPIC, TMCC1, PNO1, TRADD, TUBD1, PNMA8B, JMJD4, RNF144A, ZNF286B, TBCA, ZNF484, VBP1, NENF, TARS1, TXLNG, LMCD1, UCK1, AQP11, FTSJ3, MRPL45P2, MTRR, COMMD3,
UBQLN1, PODXL, DNAJB1, MTMR10, MBD1, USP53, TMEM50B, HSD17B4, CDC42SE2, ZNF594, ABCA17P, EIF3L, PAN2, NOC4L, CPSF1, MARCKSL1, SNW1, TCTA, TTI1, BRK1, RAB4A, SOWAHC, OXTR, POM121C, RBM47,
ERF, PPA2, CACYBP, EZH2, ARFGAP3, PPIH, OPTN, ENDOV, CEBPG, GMCL1, SDHB, ZNF644, TM2D3, NEIL2, ZBTB43, RPS10-NUDT3, ZNF180, TUT7, AUH, ZNF287, GLIPR1L2, PACC1, TRUB1, KIAA0319, NOA1,
RCC2, RBM10, DHX15, YRDC, PACRGL, PWP1, NAPA, APBA3, CDON, CTSF, SWI5, POLR2B, WASHC5, MAGEH1, ZNF845, EED, DGCR2, TMEM70, SMG6, RALGPS2, DDX51, AGTPBP1, CUTC, SF3B2, KRCC1,
IRF2BPL, P4HA1, KIFC3, SRRM1, SLC66A1, ZMYM5, RCC1, FAM3C, RTKN2, ZNF879, HPCAL4, PPT1, BPHL, SMYD5, WDR41, CLTCL1, NGLY1, TMEFF1, CPNE3, ARSK, ZNF578, SMC4, ZFAND6, CDK11B, NEUROD1,
PCM1, GANAB, HEXA, JAM3, TWF2, CHST2, CASTOR3P, MTM1, CCDC93, ZMYM2, PRKN, DCTN5, CRTC1, BRCA1, ACAA1, ALKBH4, RPS21, PAAF1, KCTD16, ZNF114, KIF9, MIB2, NR4A2, FGF12, NAXE,
ISOC1, MAP2, RABEP1, PCNT, MINK1, PTEN, SLC68A1, TAF1, DHRS4L2, BIN1, KIF1A, KANSL3, APC, POP5, RAB33B, ATP5PO, GNPTG, FBXO5, ZNF821, SCG3, AKR7A2, POLG2, CPTP, MCMBP, BNIP3L,
DNAJC11, MSRB2, ZMAT2, NFRKB, MPP1, LIG4, GNB1L, NEMP2, ACADS, LDOC1, MIF, SNAP29, TMED9, RPPH1, NDUFB11, MRPL24, ARSA, MRPS25, CALB2, SVBP, INTS3, SPATA7, INSIG2, SFR1, RPUSD1,
PRKX, ALG1, COX17, MARK1, HSF2, SDC1, TELO2, TRAPPC5, PAPSS1, NELFCD, PPAT, DYNC2H1, CXADR, POLR3H, TAB1, ZNF135, MYBL2, TM9SF2, PHYHIPL, ZNRF1, ESS2, CNNM3, PRPF39, ADAMTS6, RBM19,
STOML1, MED9, ZNF600, CNP, NF2, SIX3, ABCF3, TPGS1, MICAL2, SHPK, DGKQ, NRM, RAB23, PAGE5, WDR43, MRPL36, ANAPC10, TMEM9, TALDO1, COX18, NBR2, TRABD, PEBP1, TAF4, PSMB1,
ANKDD1A, COL4A2, NRXN1, VDAC3, VAPB, PNMA8A, GUSBP11, KLF13, NBPF11, ZNF175, STAG3L4, DHODH, LMAN1, RPL23AP7, NAGK, SMAP1, TMEM145, EXOG, ZNF256, MIMS2, FZD4, POLRMT, NDUFA12, FAM53B, TBC1D25,
MZT2B, PLSCR3, BIRC6, FBXL15, TRMT2A, GNPAT, ZNF510, ARL13B, DPH1, RBM12B, ARF4, RHBDD3, NOP53, DLD, MGLL, SERAC1, TFG, INTS10, KLF12, DAP, UBE2N, CEP55, PDCL3, RRP1, BOD1L1,
FOXO3, SPIN3, WDSUB1, DQX1, CTSC, TUBG2, RPL34, CDS2, SDHA, SLC25A6, FBXW5, SLC25A37, HYAL3, GTF2B, DHX30, ZFP14, RBX1, ELOVL4, NR1D1, USP14, MARS2, DPY19L2, LZTFL1, CIB1, RRP7BP,
SCAMP4, SYCE2, ANKS6, CREM, CHIC2, ZNF322, KIF2A, ARV1, CAPZA2, CPOX, CLK1, DRG1, TOMM34, ZFYVE27, WDR45, AMZ2, SKA3, FAU, PAQR4, ABHD15, MRFAP1, PDXDC1, ZNF582, RSPH14, DNAJC21,
RPL22, PPP6R1, ABI2, MIR3936HG, ACTR8, KCNH6, LYAR, ZNF160, CTU1, PEAK1, RECQL4, PITHD1, UBA2, RAB1B, PRPSAP2, CFAP53, KHDRBS3, RGS9BP, VPS8, GIT2, TMEM53, ATP6V0C, TTPAL, POLR1A, LRRC14,
TBXAS1, BUB1, IDS, TMEM63A, RPS25, GINS2, ZC3H14, TPCN2, ARL1, F2RL1, FANCM, DYRK3, CEP192, MYO5A, EPHB4, TAFAZZIN, SLC35G2, ALAS1, SSBP4, MTMR2, PPCS, ERICH1, LRPAP1, MYBBP1A, ACAD9,
ARL4C, DISP2, API5, SINHCAF, SPEF2, GNPDA1, SNRPN, DBI, RFX2, ARL2BP, CDYL2, NDRG3, PPIE, KLHL42, NOMO3, GLE1, RBM14-RBM4, SLC25A11, PDP2, ZNF571, HM13, NDUFA9, FNBP4, DAW1, NDFIP1,
MNS1, IL4I1, SLC46A3, SLC6A11, ZDHHC16, LPCAT2, ANKRD36B, GTF2I, CENPC, AFG2B, DNAL1, AP4B1, PKMYT1, SLC19A1, DDX18, NANS, PCDHGB7, KDELR3, ISG15, ABHD10, TOMM7, CHMP2A, MCRIP1, PIDD1, TENT2,
KDM4C, LSM7, SMYD3, SEC61A2, USP4, MIR3178, CCDC167, FAM66C, NLRP14, SARAF, FAM120B, HARS1, PDHB, SLC7A10, ANTXR2, TXNRD3, GAPVD1, ZRSR2, HSPD1, MOCS2, TRAM1L1, CMAS, YIPF3, ATAD1, GRINA,
SEPSECS, ZNF385B, ZNF658, EBP, HASPIN, LENG1, LINC01816, RAB36, RAB28, OR2L13, MLXIPL, TMED3, KIF17, COX6B1, FBXO31, MRPS9, ASB8, DCTN1, CD9, YLPM1, ABHD17B, RIMKLA, COA4, DOLPP1, RALGAPA2,
DANCR, RAB3C, NELFB, HBS1L, THOC1, TSPYL5, ITM2C, BCAT2, RAB6B, RETREG3, CCNF, CGREF1, GLRB, RPL7, TTLL5, H6PD, MRPL14, HIVEP3, LINGO3, PNISR, NT5C3A, ZNF526, PIAS1, RPL10, SLC9D1,
PRKAR2B, WDR19, BAG4, ZNF8, POLR3K, METTL3, ZNF547, ENPP4, PRDX6, DRC1, ENOX1, CCDC86, AP3B1, GPRIN1, ZNF883, LAP3, ZNF24, WDHD1, ALG6, RBM7, ZC4H2, ZNF784, KLHL7, IP6K2, PGBD2,
ATG4B, EXOSC6, MTMR3, HABP4, STARD3, REL-DT, TIMM44, RNF168, ST3GAL4, MTCP1, PPARGC1B, FGF9, SS18, EIF2B3, CKLF, ZNHIT3, DNAJC9, PRDM16, TTC28-AS1, RPS6KA1, PLA2G12A, CADM1, CEP120, ANKRD18DP, UPF2,
SMAD4, PIGZ, SPPL2B, HMGXB3, OXSM, RPL36, EPHX2, GPD2, INPP5K, NANP, CITED4, PAG1, BPNT1, MCL1, FKBP1A, NOP2, SLC4A8, SUCLA2, ARPC1A, TRNAU1AP, CSRNP3, CD47, AARS1, NFYC, SPRYD4,
PNN, FBXO21, RAB1A, NDUFA6, NOMO2, ZNF71, UIMC1, SGSM3, TRAPPC2, MAPK6, MTCH2, ZMYM1, RAB30, WDTC1, ZNF652, CHCHD4, UBAC2-AS1, ZNF367, ZNF843, ZSCAN30, SLC22A5, FASTKD1, STX7, DNM3, DVL2,
RAD54B, SRSF3, RAD21, U2AF1L4, TERF2IP, INPP4A, CCDC87, PARN, GTF2H5, GNS, MTFR1, OAZ1, PLEKHA3, FGF2, FUNDC1, MAPK8IP2, SHPRH, BCLAF1, PNRC1, DPF3, SLU7, NCAPH2, MRPL45, SMIM11, SLC60A2,
ANAPC13, CDK5R2, COL9A3, ALG8, UQCRC1, SKA1, PITRM1, ABI1, MMAA, TMEM65, EPS15L1, PLPPR2, PATZ1, FAM81A, DNAAF1, SAP30, PRPF6, PCYT2, ZNF454, SFRP1, KDM1A, NCAPH, PCGF6, CNBP, FTSJ1,
ZNF415, RAB6A, VRK3, ANKRD31, CCDC146, BID, NAP1L4, TMEM175, TXNDC5, FAM171B, UBE2T, DHDDS, DESI2, NPRL2, VCF1, ZNF589, FAM24B, ZNF281, YWHAE, PPP1R12B, VAPA, ATP5F1D, KLHL18, DHX34, RNF167,
FZD9, GIT1, NPDC1, CASTOR1
